Organism: Danio rerio
Source: Gene Ontology annotations
Aspect: molecular function
Evidence codes: IBA biological aspect of ancestor; IEA electronic annotation; ISS sequence or structural similarity

Genes annotated directly (1):
- hpda: enables, IEA; ISS; IBA

GO term: 4-hydroxyphenylpyruvate dioxygenase activity
Catalysis of the reaction: 4-hydroxyphenylpyruvate + O2 = homogentisate + CO2.
Identifier: GO:0003868
Parent terms: is a oxidoreductase activity, acting on single donors with incorporation of molecular oxygen, incorporation of two atoms of oxygen
